# familial isolated deficiency of vitamin E

Organism: Xenopus laevis
Source: Alliance of Genome Resources disease annotations
Evidence codes: IEA electronic annotation

A vitamin metabolic disorder characterized by progressive spino-cerebellar ataxia, loss of proprioception, areflexia, and marked deficiency in vitamin E that has material basis in homozygous or compound heterozygous mutation in the TTPA gene on chromosome 8q12.

Associated genes (1):
- ttpa.L (tocopherol (alpha) transfer protein L homeolog): implicated via orthology, IEA based on TTPA (Hsa)

Identifier: DOID:0090028
Synonyms: ataxia and retinitis pigmentosa with isolated vitamin E deficiency; ataxia with isolated vitamin E deficiency; ataxia with vitamin E deficiency; AVED; familial isolated vitamin E deficiency; Friedreich ataxia phenotype with selective vitamin E deficiency
Parent terms: is a vitamin metabolic disorder; is a autosomal recessive cerebellar ataxia; is a Vitamin E Deficiency
